L-homocysteine catabolic process
Saccharomyces cerevisiae S288C, Gene Ontology annotations

The chemical reactions and pathways resulting in the breakdown of L-homocysteine, the amino acid alpha-amino-gamma-mercaptobutanoic acid.

Identifier: GO:0043418
Synonyms: homocysteine breakdown; homocysteine catabolism; homocysteine degradation
Parent terms: is a sulfur amino acid catabolic process; is a amino acid catabolic process; is a homocysteine metabolic process; is a non-proteinogenic amino acid catabolic process
Aspect: biological process
Evidence codes: IBA biological aspect of ancestor; IDA direct assay; IMP mutant phenotype

Genes annotated directly (1):
- LAP3 (bleomycin hydrolase): involved in, IDA PMID:16769724; IMP PMID:16769724; IBA
